# exo-alpha-sialidase activity

Organism: Mus musculus
Source: Gene Ontology annotations
Aspect: molecular function
Evidence codes: EXP inferred from experiment; IBA biological aspect of ancestor; IDA direct assay; IEA electronic annotation; ISO sequence orthology; ISS sequence or structural similarity

Catalysis of the hydrolysis of alpha-(2->3)-, alpha-(2->6)-, alpha-(2->8)-glycosidic linkages of terminal sialic residues in oligosaccharides, glycoproteins, glycolipids, colominic acid and synthetic substrates.

Genes annotated directly (4):
- Neu4 (sialidase 4): enables, IDA PMID:14637003; IDA PMID:19506080; EXP PMID:22393058; IEA; 2 more
- Neu3 (neuraminidase 3): enables, EXP PMID:10713120; IDA PMID:11696012; IDA PMID:14970224; IDA PMID:17708748; 4 more
- Neu1 (neuraminidase 1): enables, IDA PMID:9425240; IEA; IBA; ISO
- Neu2 (neuraminidase 2): enables, EXP PMID:10329453; IDA PMID:10713120; IEA; ISS; 2 more

Identifier: GO:0004308
Parent terms: is a alpha-sialidase activity
